Ifosfamide
Homo sapiens, Harmonizome dataset CTD Gene-Chemical Interactions

The simplest member of the class of ifosfamides that is 1,3,2-oxazaphosphinan-2-amine 2-oxide substituted by 2-chloroethyl groups on both the nitrogen atoms respectively. It is a nitrogen mustard alkylating agent used in the treatment of advanced breast cancer. (Chemical Entities of Biological Interest Ontology, CHEBI_5864)

Link: http://ctdbase.org/detail.go?type=chem&acc=D007069
Set type: chemical
Association: gene-chemical associations by manual literature curation
Measurement: association by literature curation

Genes (25):
CASP9 CYP2A6 IL1B CYP2C9 GSTP1 BGLAP MMP9 PTGS2 CYP2C19 AVP NR1I2 VEGFA B2M ABCB1 CYP1A1 BCL2 SLC22A5 PLAUR CYP3A5 TNF CYP2B6 CYP2D6 CYP3A4 IL6 GPX3
